WP_TESSADORI_BICKNELL_VAN_HAAFTEN_SYNDROME_3_OVERVIEW_PATHWAY
Homo sapiens, MSigDB 2026.2.Hs, WikiPathways

Tessadori Bicknell van Haaften syndrome 3 overview pathway

Exact source: WP5575

Members (9):
H4C1, H4C3, H4C5, MED23, MED27, TAF13, TAF2, TAF8, TBP
